Set: post-mRNA release spliceosomal complex (GO:0071014)
Species: Caenorhabditis elegans
Database: WormEnrichr library Coexpression Predicted GO Cellular Component 2018
Set type: genes predicted for the term from their co-expression with genes already linked to it

Genes (65):
- ani-1 (Anillin-like protein 1)
- aspm-1 (Calponin-homology (CH) domain-containing protein)
- bmk-1 (Kinesin-like protein)
- bub-3 (Mitotic checkpoint protein bub-3)
- ccdc-55 (Nuclear speckle splicing regulatory protein 1 homolog)
- cdk-1 (Cyclin-dependent kinase 1)
- cdl-1 (Histone RNA hairpin-binding protein)
- ctf-4 (WDHD1/CFT4 second beta-propeller domain-containing protein)
- ctr-9 (RNA polymerase-associated protein CTR9)
- dsh-2 (DiSHevelled related)
- efl-1 (E2F/DP family winged-helix DNA-binding domain-containing protein)
- emb-5 (Suppressor of Ty 6 homolog)
- evl-14 (Cnd1 domain-containing protein)
- F13B12.1 (IWS1-like protein)
- fcp-1 (RNA polymerase II subunit A C-terminal domain phosphatase)
- fzy-1 (WD repeat-containing protein fzy-1)
- hasp-1 (non-specific serine/threonine protein kinase)
- hcf-1 (Host cell factor homolog hcf-1)
- hcp-1 (HoloCentric chromosome binding Protein)
- hcp-6 (Condensin-2 complex subunit hcp-6)
- hel-1 (Spliceosome RNA helicase DDX39B homolog)
- him-1 (Structural maintenance of chromosomes protein 1)
- him-10 (Kinetochore protein Nuf2 homolog)
- hsr-9 (Protein hsr-9)
- icp-1 (Inner centromere protein ARK-binding domain-containing protein)
- isw-1 (Chromatin-remodeling complex ATPase chain isw-1)
- let-418 (Protein let-418)
- lex-1 (Tat-binding homolog 7)
- lig-1 (DNA ligase 1)
- lin-35 (Retinoblastoma-like protein homolog lin-35)
- lin-53 (putative histone-binding protein lin-53)
- mcm-3 (DNA replication licensing factor MCM3)
- mcm-4 (DNA replication licensing factor mcm-4)
- mog-1 (putative pre-mRNA-splicing factor ATP-dependent RNA helicase mog-1)
- mtr-4 (mRNA transport homolog 4)
- nasp-2 (Tetratricopeptide SHNi-TPR domain-containing protein)
- ndc-80 (Kinetochore protein ndc-80)
- npp-10 (Nuclear pore complex protein Nup98)
- parp-2 (Poly)
- pcn-1 (Proliferating cell nuclear antigen)
- phf-10 (PHD finger protein 10;PHD-type domain-containing protein)
- pole-1 (DNA polymerase epsilon catalytic subunit)
- pri-1 (DNA primase small subunit)
- prp-31 (U4/U6 small nuclear ribonucleoprotein Prp31)
- prp-8 (Pre-mRNA-splicing factor 8 homolog)
- prp-9 (Matrin-type domain-containing protein)
- rpa-1 (putative replication factor A 73 kDa subunit)
- rtfo-1 (RNA polymerase-associated protein RTF1 homolog)
- san-1 (BUB1 N-terminal domain-containing protein)
- sdc-1 (C2H2-type domain-containing protein;Zinc finger protein sdc-1)
- set-1 (Histone-lysine N-methyltransferase set-1;SET domain-containing protein)
- sftb-1 (Splicing factor 3B subunit 1 domain-containing protein)
- smc-3 (Structural maintenance of chromosomes protein 3)
- smc-4 (Structural maintenance of chromosomes protein 4)
- spt-5 (Transcription elongation factor SPT5)
- srrt-1 (Serrate RNA effector molecule homolog)
- swsn-2.2 (SWI/SNF chromatin-remodeling accessory subunit 2)
- syf-3 (Pre-mRNA-splicing factor Syf1/CRNKL1-like C-terminal HAT-repeats domain-containing protein)
- T24G10.2 (DM2 domain-containing protein)
- tba-1 (Tubulin alpha chain)
- tim-1 (Protein timeless homolog)
- top-2 (DNA topoisomerase 2 top-2)
- ubr-5 (E3 ubiquitin-protein ligase UBR5)
- zen-4 (Kinesin-like protein)
- zyg-12 (Zygote defective protein 12)
